# protein localization to nuclear pore

Organism: Bos taurus
Source: Gene Ontology annotations
Aspect: biological process
Evidence codes: ISS sequence or structural similarity

A process in which a protein is transported to, or maintained in, a nuclear pore.

Genes annotated directly (1):
- NUTF2 (nuclear transport factor 2): involved in, ISS

Identifier: GO:0090204
Synonyms: protein localisation to nuclear pore
Parent terms: is a protein localization to nuclear envelope
